Organism: Homo sapiens
Source: KEA3, PhosphoNetworks.rawKSI library
Content: substrates found on protein microarrays (PhosphoNetworks)

Substrates (92):
ABI2, ACTL6B, ANKRD1, ANKS1A, ASAP2, ASAP3, BCL3, BFAR, BMX, BTBD1, C1orf94, CAMKK1, CARHSP1, CD99L2, CHEK2, COPS6, CPTP, CSNK1G2, DDX25, DLX6, DSE, DUSP11, EIF4A2, EIF4B, ETS2,
FOXN3, GPBP1L1, HIF1A, HSFY1, KHDRBS2, LCORL, LIG1, LUZP1, MAGEA9, MAGEB1, MAPK1, MAPK7, MBNL3, MDFI, MDM2, MDM4, MIS18BP1, MITF, MT-CO1, MTA1, MYRF, NELFB, NELFE, NFATC4, NOC2L,
NOL7, NRIP3, NUP107, PAGE4, PBX2, PDS5A, PHACTR3, PHAX, PHF1, PINX1, PLCD4, PLEKHA4, PLK1, PRKACA, PRKACB, PRKCD, RAD51C, RAG2, RBM42, RET, RNH1, RPS6KA2, RXRG, SFMBT1, SMAD4,
SOX10, SPAG7, SRSF1, SRSF2, SSBP4, TBX20, THRA, UBE2L3, UHMK1, XPA, XRCC4, ZAP70, ZBTB18, ZC3H7A, ZCCHC8, ZDHHC5, ZRANB2

Kinase: SRPK2 (SRSF protein kinase 2)
